Gene set: Cavernous lymphangioma
Species: Homo sapiens
Database: Enrichr library Rare Diseases AutoRIF ARCHS4 Predictions
Set type: genes associated with a disease
Resource: https://amp.pharm.mssm.edu/geneshot/

Genes (200):
ABCC1, ABCD1, ACP2, ACSL1, AKT1, AMPD3, ANAPC2, ANO6, ANXA11, APH1A, APLP2, ARAP1, ARHGAP31, ARHGEF11, ARHGEF2, ATP13A3, ATRN, B4GALT5, BCL3, C1QA, C1QC, CAPNS1, CAPZB, CD163, CD68,
CD81, CEBPB, CHMP4B, CHPF2, CLCN7, CMTR1, CREG1, CTDSP1, CTSA, CTSB, CTSD, CTSH, CTSL, CTSZ, CYFIP1, CYP27A1, DNM2, DRAM1, EHBP1L1, EHD1, EHD4, ELF4, ELL, EMILIN2, ENG,
EPAS1, ERF, FAM20C, FCGRT, FLII, FLVCR2, FNDC3B, FOSL2, FURIN, GAA, GAK, GNAI2, GNS, GPR84, GRAMD1A, GRINA, GRN, GSN, H6PD, HDLBP, HEXB, ICAM1, IER3, IFNGR2, IGF2R,
IL13RA1, INF2, ISY1-RAB43, ITGB5, KHNYN, KIAA2013, LAMB2, LAMP1, LASP1, LHFPL2, LILRB4, LRP1, LRP10, MAN2B1, MAPKAPK2, METRNL, MGAT1, MGAT4B, MINK1, MMP14, MMP19, MOGS, MVP, MYH9, MYO1C,
MYO1E, MYO9B, NAGLU, NDST1, NECTIN2, NFE2L1, NFKB2, NIBAN2, NID1, NINJ1, NOP9, NUCB1, OGFR, P4HB, PACSIN2, PFKFB3, PHRF1, PIM3, PLAUR, PLEKHM2, PLEKHO2, PLXNB2, PLXND1, PNPLA6, PPARD,
PPIF, PPP1R12C, PRKCD, PSAP, PTPN1, PXDC1, RAB20, RAB35, RAB5C, RAB7B, RAPGEF1, RELB, RIPK1, RNF19B, RNH1, RRAS, RRBP1, RXRA, SBNO2, SDF4, SEC61A1, SEPTIN9, SIGLEC1, SIRPA, SLC12A4,
SLC15A3, SLC16A3, SLC38A10, SLC39A7, SLC4A2, SNX33, SNX9, SPHK1, SPSB1, SQOR, SQSTM1, SRC, STAB1, STAT6, STEAP3, STK40, SUPT6H, SURF4, SZRD1, TAOK2, TBC1D2B, TCIRG1, TFE3, TGFBR2, TGOLN2,
TICAM1, TJP2, TLN1, TMBIM1, TMEM127, TMEM63B, TNFRSF1A, TNFRSF1B, TNIP1, TNS3, TOM1, TPCN1, TRIM25, TRIP10, TSPAN4, TYMP, UNC93B1, UPF1, VASP, WDR1, WDR81, ZC3H12A, ZDHHC5, ZNF710, ZYX
